GO term: G1/S transition of mitotic cell cycle
Species: Rattus norvegicus
Database: Gene Ontology annotations
Description: The mitotic cell cycle transition by which a cell in G1 commits to S phase. The process begins with the build up of G1 cyclin-dependent kinase (G1 CDK), resulting in the activation of transcription of G1 cyclins. The process ends with the positive feedback of the G1 cyclins on the G1 CDK which commits the cell to S phase, in which DNA replication is initiated.
Identifier: GO:0000082
Parent terms: is a mitotic cell cycle phase transition; is a cell cycle G1/S phase transition
Aspect: biological process
Evidence codes: IBA biological aspect of ancestor; IEA electronic annotation; IEP expression pattern; IMP mutant phenotype; ISO sequence orthology; ISS sequence or structural similarity; NAS non-traceable author statement; TAS traceable author statement

Genes annotated directly (21):
- Cacul1 (CDK2-associated, cullin domain 1): involved in, ISS; IBA; ISO
- Camk2a (calcium/calmodulin-dependent protein kinase II alpha): acts upstream of or within, ISO | involved in, ISS
- Ccnd1 (cyclin D1): acts upstream of or within, ISO | involved in, NAS PMID:7603984; ISS; IBA; IEA; 1 more
- Ccnd2 (cyclin D2): involved in, IMP PMID:12130558; NAS PMID:7603984; IEP PMID:7926809; TAS PMID:8502486; 3 more
- Ccnd3 (cyclin D3): involved in, IEP PMID:7926809; IBA; IEA
- Ccne1 (cyclin E1): involved in, IBA; ISO
- Cdc25a (cell division cycle 25A): involved in, IMP PMID:8156993
- Cdk4 (cyclin-dependent kinase 4): involved in, NAS PMID:7603984; ISO
- E2f1 (E2F transcription factor 1): involved in, TAS PMID:12063292
- Hspa8 (heat shock protein family A (Hsp70) member 8): involved in, IEP PMID:10198213
- Lats2 (large tumor suppressor kinase 2): involved in, IBA; IEA; ISO
- Mnat1 (MNAT1 component of CDK activating kinase): involved in, IMP PMID:10026172
- Myc (MYC proto-oncogene, bHLH transcription factor): involved in, ISS; ISO
- Paics (phosphoribosylaminoimidazole carboxylase and phosphoribosylaminoimidazolesuccinocarboxamide synthase): involved in, IEP PMID:7742366
- Pias1 (protein inhibitor of activated STAT, 1): involved in, IMP PMID:20818504
- Plk2 (polo-like kinase 2): involved in, ISS; IBA; ISO
- Plk3 (polo-like kinase 3): involved in, ISS; IEA; ISO
- Ppat (phosphoribosyl pyrophosphate amidotransferase): involved in, IEP PMID:7742366
- Skp2 (S-phase kinase associated protein 2): acts upstream of or within, ISO | involved in, IEA
- Spdya (speedy/RINGO cell cycle regulator family member A): involved in, ISS; IBA; ISO
- Trim71 (tripartite motif containing 71): involved in, ISS; ISO

Genes annotated directly: acts upstream of or within, ISO (18):
- Myb (MYB proto-oncogene, transcription factor)
- Gpr132 (G protein-coupled receptor 132)
- Id4 (inhibitor of DNA binding 4)
- Tcf19 (transcription factor 19)
- Camk2b (calcium/calmodulin-dependent protein kinase II beta)
- Ppp3ca (protein phosphatase 3 catalytic subunit alpha)
- Camk2d (calcium/calmodulin-dependent protein kinase II delta)
- Rhou (ras homolog family member U)
- Iqgap3 (IQ motif containing GTPase activating protein 3)
- Rps6 (ribosomal protein S6)
- Abcg2 (ATP binding cassette subfamily G member 2)
- Rb1 (RB transcriptional corepressor 1)
- Taf10 (TATA-box binding protein associated factor 10)
- Itgb1 (integrin subunit beta 1)
- Camk2g (calcium/calmodulin-dependent protein kinase II gamma)
- Cdk2 (cyclin dependent kinase 2)
- Nfatc1 (nuclear factor of activated T-cells 1)
- Rbbp8 (RB binding protein 8, endonuclease)

Genes annotated directly: involved in, IBA (16):
Ccna1 Ccna2 Ccnb1 Ccnb2 Ccnb3 Ccne2 Ccnf Ccng1 Ccni Ccnjl Ccno Fbxo43 Lats1 Ppp6c Usp26 Usp29

Genes annotated directly: involved in, ISO (10):
- Acvr1b (activin A receptor type 1B)
- Cdkn1b (cyclin-dependent kinase inhibitor 1B)
- E2f3 (E2F transcription factor 3)
- Eif4e (eukaryotic translation initiation factor 4E)
- Eif4ebp1 (eukaryotic translation initiation factor 4E binding protein 1)
- Hinfp (histone H4 transcription factor)
- Nasp (nuclear autoantigenic sperm protein)
- Phf8 (PHD finger protein 8)
- Rps6kb1 (ribosomal protein S6 kinase B1)
- Usp37 (ubiquitin specific peptidase 37)

Genes annotated directly: involved in, IEA; ISO (4):
- Cdk1 (cyclin-dependent kinase 1)
- Pim2 (Pim-2 proto-oncogene, serine/threonine kinase)
- Pole (DNA polymerase epsilon, catalytic subunit)
- Rcc1 (regulator of chromosome condensation 1)

Complexes and other annotated entities (2):
- Cyclin D1-CDK4 complex: involved in, NAS PMID:7603984
- Cyclin D2-CDK4 complex: involved in, NAS PMID:7603984
